Organism: Xenopus tropicalis
Source: Alliance of Genome Resources disease annotations
Evidence codes: IEA electronic annotation

Associated genes (1):
- hhat (hedgehog acyltransferase): implicated via orthology, IEA based on HHAT (Hsa), Hhat (Mmu)

Disease: chondrodysplasia-pseudohermaphroditism syndrome
A syndrome characterized by the clinical features of 46,XY complete gonadal dysgenesis in association with severe dwarfism with generalized chondrodysplasia.
Identifier: DOID:0060644
Synonyms: chondrodysplasia-disorder of sex development syndrome; chondrodysplasia pseudohermaphrodism syndrome; HHAT-RELATED CONDITION; Nivelon-Nivelon-Mabille syndrome; NNMS; pseudohermaphrodism and chondrodysplasia
Parent terms: is a syndrome; is a osteochondrodysplasia; is a 46, XY Disorders of Sex Development
